# GDP-mannose pyrophosphorylase complex

Organism: Canis lupus familiaris
Source: Gene Ontology annotations
Aspect: cellular component
Evidence codes: IEA electronic annotation

A protein complex capable of catalyzing the reaction of GTP and mannose-1-phosphate to form GDP-mannose. The complex is a homodimer in most bacteria and a heterodimer in most eukaryotes. In humans, it is composed of a catalytic beta subunit (GMPPB) and a regulatory alpha subunit (GMPPA).

Genes annotated directly (1):
- GMPPB (GDP-mannose pyrophosphorylase B): part of, IEA

Identifier: GO:0120508
Synonyms: GMPPA-GMPPB complex
Parent terms: is a transferase complex, transferring phosphorus-containing groups
